Organism: Caenorhabditis elegans
Source: WormEnrichr library Coexpression Predicted GO Biological Process 2018
Set type: genes predicted for the term from their co-expression with genes already linked to it

Genes (200):
fmi-1, dep-1, dgn-1, mab-20, cwn-2, egl-44, pac-1, jac-1, T04B8.5, ajm-1, syg-1, src-1, bug-1, sdn-1, pros-1, sem-4, klc-2, sup-26, aex-3, jmjd-3.1, unc-51, asd-2, pdi-2, cfz-2, lrp-2,
hbl-1, F14B4.1, unc-83, ZC190.4, sdpn-1, zag-1, zfh-2, nhr-25, dlg-1, madd-2, hda-4, let-19, sax-3, unc-6, egl-19, clec-78, elks-1, sma-9, lin-59, nsy-1, magi-1, alg-1, tol-1, epi-1, ebax-1,
shn-1, col-99, tln-1, lam-2, deb-1, tub-2, toca-1, che-3, slo-1, acy-1, daf-19, daf-1, bicd-1, dpy-17, rho-1, sma-1, F43B10.1, gap-2, R09E10.5, ptrn-1, dys-1, syg-2, efn-2, egl-15, apa-2,
col-76, tlp-1, ced-11, syd-2, frm-2, unc-70, atgp-1, hlb-1, F47G4.4, puf-9, egl-30, smp-1, apl-1, mig-6, ddr-1, syd-1, daf-3, unc-33, dre-1, rrc-1, ttx-1, apb-1, ceh-6, rgl-1, chd-3,
gldi-7, aat-3, pqn-80, cst-2, lin-14, sup-12, kin-20, tsp-14, lrk-1, frm-3, lrch-1, set-16, dpy-22, sad-1, kpc-1, ftt-2, pptr-1, afd-1, lin-17, pry-1, zfp-1, crb-1, acy-3, twk-11, tpa-1,
ldb-1, hst-3.2, nab-1, sup-37, rhgf-2, unc-112, coh-1, gldi-4, cdh-3, snf-1, unc-84, unc-82, Y67D8C.9, grh-1, mec-8, hif-1, gpb-1, hsp-3, sor-1, gid-2, F11E6.8, pat-4, pha-4, cam-1, gei-4,
kal-1, cnt-2, unc-44, ceh-20, col-121, myrf-2, unc-5, gck-4, aqp-2, dpy-23, egl-46, jph-1, ina-1, mig-15, plx-2, cst-1, lam-1, mig-10, cbp-1, let-526, B0198.3, ptp-3, lgl-1, unc-53, dpy-27,
C17H11.6, pat-2, hmr-1, ten-1, lit-1, nsy-4, unc-115, uig-1, unc-68, grdn-1, spc-1, vab-3, dsh-1, blmp-1, cfi-1, nhr-3, atf-2, unc-73, dyc-1, hlh-30, rpm-1, sqt-3, exc-7, zoo-1, sec-16A.2

Set: epidermis development (GO:0008544)
